GGCUCUG
Mus musculus, miEAA, miRBase Seed family mature

microRNAs (2):
mmu-miR-7239-3p mmu-miR-760-3p
